TRAPPI protein complex
Mus musculus, Gene Ontology annotations

A complex that tethers COPII vesicles at ER-Golgi intermediate compartment. Its role in this part of the vesicular transport may start at the ER exit sites. Binds to a component of the COPII coat. In yeast it includes the following subunits: Bet3 (as homodimer), Bet5, Trs20, Trs23, Trs31, Trs33 which are regarded as the core subunits of all TRAPP complexes in yeast.

Identifier: GO:1990070
Synonyms: TRAPP core complex
Parent terms: is a TRAPP complex; part of endoplasmic reticulum-Golgi intermediate compartment
Aspect: cellular component
Evidence codes: IBA biological aspect of ancestor

Genes annotated directly (1):
- Trappc5 (trafficking protein particle complex 5): part of, IBA
